GRM4
Homo sapiens, miEAA, miRTarBase mature

microRNAs (2):
- hsa-miR-335-5p
- hsa-miR-1202
